cardiomyopathy
Caenorhabditis elegans, Alliance of Genome Resources disease annotations

A heart disease and a myopathy that is characterized by deterioration of the function of the heart muscle.

Identifier: DOID:0050700
Synonyms: cardiomyopathies; cardiomyopathy with or without skeletal myopathy; Myocardial Disease; Myocardial Diseases; Myocardiopathies; Myocardiopathy
Parent terms: is a heart disease
Child terms with annotated genes: Keshan disease (39); Danon disease (2); intrinsic cardiomyopathy (341); neurodevelopmental disorder with cardiomyopathy, spasticity, and brain abnormalities (1); adult-onset myofibrillar myopathy 2A (6); mitochondrial DNA depletion syndrome 12a (4); Sengers syndrome (8); mitochondrial DNA depletion syndrome 12b (6); congenital myopathy 5 (2); autosomal recessive limb-girdle muscular dystrophy type 2D (3); linear skin defects with multiple congenital anomalies 3 (1); endocardial fibroelastosis (10); endomyocardial fibrosis (1); Kearns-Sayre syndrome (1); systemic primary carnitine deficiency disease (5); extrinsic cardiomyopathy (54); myocarditis (28)
Evidence codes: IEA electronic annotation; IMP mutant phenotype

Associated genes (230):
- aak-1: marker via orthology, IEA based on Prkaa2 (Rno)
- aak-2: marker via orthology, IEA based on Prkaa2 (Rno)
- abts-4: implicated via orthology, IEA based on slc4a1a (Dre)
- acl-3: implicated via orthology, IEA based on Tafazzin (Mmu)
- acn-1: implicated via orthology, IEA based on Ace2 (Rno) | marker via orthology, IEA based on Ace (Rno)
- acs-13: implicated via orthology, IEA based on Acsl1 (Mmu)
- adah-1: implicated via orthology, IEA based on Ada (Rno)
- age-1: marker via orthology, IEA based on PIK3CG (Hsa)
- agl-1: implicated via orthology, IEA based on Agl (Rno)
- ahr-1: implicated via orthology, IEA based on Ahr (Rno)
- akt-1: implicated via orthology, IEA based on Akt1 (Rno), Akt2 (Rno)
- akt-2: implicated via orthology, IEA based on Akt1 (Rno), Akt2 (Rno)
- alp-1: implicated, IMP (tm1137) PMID:19261811
- amn-1: implicated via orthology, IEA based on Amnionless (Dme)
- ant-1.1: marker via orthology, IEA based on Slc25a4 (Rno)
- ant-1.2: marker via orthology, IEA based on Slc25a4 (Rno)
- ant-1.3: marker via orthology, IEA based on Slc25a4 (Rno)
- ant-1.4: marker via orthology, IEA based on Slc25a4 (Rno)
- ape-1 (Apoptotic enhancer 1 protein): implicated via orthology, IEA based on PPP1R13L (Hsa)
- arr-1: marker via orthology, IEA based on Arrb2 (Rno)
- atp-2: marker via orthology, IEA based on Atp5f1b (Rno)
- bec-1: implicated via orthology, IEA based on Becn1 (Rno)
- bet-1: marker via orthology, IEA based on Brd4 (Rno)
- bir-2: marker via orthology, IEA based on Xiap (Rno)
- C35A11.4: marker via orthology, IEA based on Slc2a1 (Rno)
- C39B5.6 (Glutamyl-tRNA(Gln) amidotransferase subunit B, mitochondrial): implicated via orthology, IEA based on PET112 (Sce)
- cbp-1: marker via orthology, IEA based on Crebbp (Rno), EP300 (Hsa)
- ced-3: marker via orthology, IEA based on Casp3 (Rno), Casp7 (Rno), Casp8 (Rno) | implicated via orthology, IEA based on Casp3 (Rno)
- ced-9: marker via orthology, IEA based on Bcl2 (Rno) | implicated via orthology, IEA based on Bcl2 (Rno), Bcl2l1 (Rno)
- cht-1: marker via orthology, IEA based on Chit1 (Rno)
- cle-1: implicated via orthology, IEA based on Mp (Dme)
- cri-2: marker via orthology, IEA based on Timp2 (Rno), Timp4 (Rno)
- csp-3: marker via orthology, IEA based on Casp8 (Rno)
- csq-1: implicated via orthology, IEA based on Casq2 (Rno)
- ctl-1: marker via orthology, IEA based on Cat (Rno)
- ctl-2: marker via orthology, IEA based on Cat (Rno)
- ctl-3: marker via orthology, IEA based on Cat (Rno)
- cua-1: implicated via orthology, IEA based on Atp7a (Rno)
- daf-2: marker via orthology, IEA based on Igf1r (Rno)
- daf-4: implicated via orthology, IEA based on ACVR2B (Hsa)
- dct-1: implicated via orthology, IEA based on Bnip3 (Rno)
- dyb-1: implicated via orthology, IEA based on DTNA (Hsa)
- egl-4: implicated via orthology, IEA based on Prkg1 (Rno)
- elac-2: implicated via orthology, IEA based on RNaseZ (Dme)
- enpl-1 (Endoplasmin homolog): marker via orthology, IEA based on Hsp90b1 (Rno)
- ensh-1: marker via orthology, IEA based on Angpt2 (Rno)
- exo-3: marker via orthology, IEA based on Apex1 (Rno)
- F15E6.6: implicated via orthology, IEA based on Xdh (Rno)
- F27C1.2: implicated via orthology, IEA based on Ctr1A (Dme)
- F53E2.2 (Actin-depolymerizing factor 1): marker via orthology, IEA based on Cfl1 (Rno)
- F53H8.3: marker via orthology, IEA based on Slc2a1 (Rno)
- F58F12.1: marker via orthology, IEA based on Atp5f1d (Rno)
- fdgt-1: marker via orthology, IEA based on Slc2a1 (Rno), Slc2a4 (Rno)
- fkb-2: marker via orthology, IEA based on Fkbp1b (Rno)
- frh-1: implicated via orthology, IEA based on FXN (Hsa)
- fshr-1: implicated via orthology, IEA based on TSHR (Hsa)
- fzo-1: marker via orthology, IEA based on Mfn2 (Rno)
- gad-3: implicated via orthology, IEA based on Xdh (Rno)
- glb-14 (Globin domain-containing protein): implicated via orthology, IEA based on Mb (Rno)
- glb-34: implicated via orthology, IEA based on Mb (Rno)
- glp-1: marker via orthology, IEA based on Notch1 (Rno)
- got-1.2: marker via orthology, IEA based on Got1 (Rno)
- gpa-16: marker via orthology, IEA based on Gnai2 (Rno)
- gpd-1 (Glyceraldehyde-3-phosphate dehydrogenase 1): marker via orthology, IEA based on Gapdh (Rno)
- gpd-2 (Glyceraldehyde-3-phosphate dehydrogenase 2): marker via orthology, IEA based on Gapdh (Rno)
- gpd-3: marker via orthology, IEA based on Gapdh (Rno)
- gpd-4: marker via orthology, IEA based on Gapdh (Rno)
- gpx-3 (Glutathione peroxidase 3): marker via orthology, IEA based on GPX3 (Hsa)
- gpx-4: marker via orthology, IEA based on GPX3 (Hsa)
- gpx-5 (Glutathione peroxidase): marker via orthology, IEA based on GPX3 (Hsa)
- grd-1 (Ground-like domain-containing protein): marker via orthology, IEA based on Shh (Rno)
- grd-11: marker via orthology, IEA based on Shh (Rno)
- grd-2: marker via orthology, IEA based on Shh (Rno)
- grk-2: implicated via orthology, IEA based on Grk2 (Rno)
- gsk-3: implicated via orthology, IEA based on Gsk3b (Rno)
- gsr-1: marker via orthology, IEA based on Gsr (Rno)
- hda-2 (Putative histone deacetylase 2): implicated via orthology, IEA based on HDAC3 (Dme)
- hif-1: implicated via orthology, IEA based on EPAS1 (Hsa), Hif1a (Rno) | marker via orthology, IEA based on Hif1a (Rno)
- his-12: implicated via orthology, IEA based on H2ax (Rno)
- his-16: implicated via orthology, IEA based on H2ax (Rno)
- his-19: implicated via orthology, IEA based on H2ax (Rno)
- his-21: implicated via orthology, IEA based on H2ax (Rno)
- his-3: implicated via orthology, IEA based on H2ax (Rno)
- his-30: implicated via orthology, IEA based on H2ax (Rno)
- his-33: implicated via orthology, IEA based on H2ax (Rno)
- his-35: implicated via orthology, IEA based on H2ax (Rno)
- his-43: implicated via orthology, IEA based on H2ax (Rno)
- his-47: implicated via orthology, IEA based on H2ax (Rno)
- his-51: implicated via orthology, IEA based on H2ax (Rno)
- his-53 (Histone H2A): implicated via orthology, IEA based on H2ax (Rno)
- his-57 (Histone H2A): implicated via orthology, IEA based on H2ax (Rno)
- his-61: implicated via orthology, IEA based on H2ax (Rno)
- his-65: implicated via orthology, IEA based on H2ax (Rno)
- his-68: implicated via orthology, IEA based on H2ax (Rno)
- his-7: implicated via orthology, IEA based on H2ax (Rno)
- hmg-1.2: implicated via orthology, IEA based on Hmgb1 (Rno)
- hmp-2: marker via orthology, IEA based on Ctnnb1 (Rno) | implicated via orthology, IEA based on JUP (Hsa)
- hog-1: marker via orthology, IEA based on Shh (Rno)
- hsp-1: marker via orthology, IEA based on Hspa1b (Rno)
- hsp-3: marker via orthology, IEA based on Hspa5 (Rno)
- hsp-4: marker via orthology, IEA based on Hspa5 (Rno)
- hsp-90: marker via orthology, IEA based on Hsp90aa1 (Rno)
- htt-1 (HunTingTin gene family member;Serine/threonine-protein kinase TOR): implicated via orthology, IEA based on HTT (Hsa)
- ifa-1: implicated via orthology, IEA based on Des (Mmu)
- ifa-3: implicated via orthology, IEA based on Des (Mmu)
- ifb-2: implicated via orthology, IEA based on Des (Mmu)
- ina-1: implicated via orthology, IEA based on Itga7 (Rno)
- irk-3 (IRK_C domain-containing protein;Inward rectifier potassium channel C-terminal domain-containing protein): implicated via orthology, IEA based on Kcnj8 (Rno)
- jnk-1: marker via orthology, IEA based on Mapk8 (Rno)
- jph-1: implicated via orthology, IEA based on jp (Dme)
- jun-1: marker via orthology, IEA based on JUND (Hsa)
- K03B8.6: marker via orthology, IEA based on MMP9 (Hsa)
- lem-2: implicated via orthology, IEA based on Lemd2 (Mmu)
- let-23: implicated via orthology, IEA based on Egfr (Dme) | marker via orthology, IEA based on Erbb2 (Rno), Erbb4 (Rno)
- let-60: implicated via orthology, IEA based on Ras85D (Dme)
- lgg-2: marker via orthology, IEA based on Map1lc3a (Rno)
- lin-45: implicated via orthology, IEA based on RAF1 (Hsa), Raf (Dme)
- mab-9: implicated via orthology, IEA based on H15 (Dme), mid (Dme)
- mboa-2: implicated via orthology, IEA based on DGAT1 (Hsa)
- mcu-1: implicated via orthology, IEA based on mcu (Dre)
- mif-1: implicated via orthology, IEA based on Mif (Rno)
- mlc-3: implicated via orthology, IEA based on MYL4 (Hsa); IEA based on MYL4 (Hsa), Myl4 (Rno)
- mlc-5: implicated via orthology, IEA based on MYL4 (Hsa); IEA based on MYL4 (Hsa), Myl4 (Rno)
- mlc-6: implicated via orthology, IEA based on MYL4 (Hsa), Myl4 (Rno); IEA based on MYL4 (Hsa)
- mlcd-1: implicated via orthology, IEA based on MLYCD (Hsa)
- mlck-1: marker via orthology, IEA based on Mylk2 (Rno)
- mpk-1: marker via orthology, IEA based on Mapk3 (Rno) | implicated via orthology, IEA based on Mapk1 (Rno), Mapk3 (Rno)
- mua-6: implicated via orthology, IEA based on Des (Mmu)
- mup-2: implicated via orthology, IEA based on tnnt2a (Dre), up (Dme)
- myo-1 (Myosin-1): implicated via orthology, IEA based on MYH7 (Hsa), Mhc (Dme)
- myo-2: implicated via orthology, IEA based on MYH7 (Hsa), Mhc (Dme)
- myo-3: implicated via orthology, IEA based on Mhc (Dme)
- myo-5: implicated via orthology, IEA based on MYH7 (Hsa), Mhc (Dme)
- ncam-1: marker via orthology, IEA based on NCAM1 (Hsa)
- ncx-1: implicated via orthology, IEA based on Slc8a1 (Rno)
- ncx-2: implicated via orthology, IEA based on Slc8a1 (Rno)
- nep-1: marker via orthology, IEA based on Ece1 (Rno)
- nep-10 (NEPrilysin metallopeptidase family): marker via orthology, IEA based on Ece1 (Rno)
- nep-11: marker via orthology, IEA based on Ece1 (Rno)
- nep-23: marker via orthology, IEA based on Ece1 (Rno)
- nex-3: implicated via orthology, IEA based on ANXA1 (Hsa)
- nhr-2: implicated via orthology, IEA based on Ppard (Rno)
- nhx-1 (Sodium/hydrogen exchanger): implicated via orthology, IEA based on Slc9a1 (Rno)
- nono-1: implicated via orthology, IEA based on NONO (Hsa)
- npr-11: marker via orthology, IEA based on Npy1r (Rno)
- npr-12: marker via orthology, IEA based on Npy1r (Rno)
- npr-24: implicated via orthology, IEA based on Oprd1 (Rno)
- nsy-1: marker via orthology, IEA based on Map3k5 (Rno)
- ntc-1: implicated via orthology, IEA based on Oxt (Rno)
- nuo-5: implicated via orthology, IEA based on Ndufs1 (Rno)
- oct-1 (Organic cation transporter 1): implicated via orthology, IEA based on SLC22A5 (Hsa)
- oct-2 (Major facilitator superfamily (MFS) profile domain-containing protein): implicated via orthology, IEA based on SLC22A5 (Hsa)
- ost-1: implicated via orthology, IEA based on SPARC (Dme)
- paqr-1: marker via orthology, IEA based on Adipor1 (Rno)
- paqr-2: marker via orthology, IEA based on Adipor1 (Rno)
- pbo-4: implicated via orthology, IEA based on Slc9a1 (Rno)
- pcaf-1: implicated via orthology, IEA based on Gcn5 (Dme)
- pcn-1: marker via orthology, IEA based on Pcna (Rno)
- pde-2: marker via orthology, IEA based on Pde2a (Rno)
- pdi-3: marker via orthology, IEA based on Pdia3 (Rno)
- pdr-1: implicated via orthology, IEA based on park (Dme)
- pfn-1: implicated via orthology, IEA based on chic (Dme)
- pfn-2: implicated via orthology, IEA based on chic (Dme)
- pfn-3: implicated via orthology, IEA based on chic (Dme)
- phac-1: marker via orthology, IEA based on PHACTR1 (Hsa)
- pik-1: marker via orthology, IEA based on Irak1 (Rno)
- pkc-2: implicated via orthology, IEA based on Prkcb (Rno)
- plc-4: implicated via orthology, IEA based on Plcd1 (Rno)
- pld-1 (Phospholipase): implicated via orthology, IEA based on Pld2 (Rno)
- polg-1: implicated via orthology, IEA based on POLG (Hsa)
- R04B5.5: marker via orthology, IEA based on Sord (Rno)
- R04B5.6: marker via orthology, IEA based on Sord (Rno)
- R09B5.11: marker via orthology, IEA based on Slc2a1 (Rno)
- rad-51: implicated via orthology, IEA based on Rad51 (Rno)
- ragc-1: implicated via orthology, IEA based on rragca (Dre)
- rap-1: implicated via orthology, IEA based on Rap1a (Rno)
- rbf-1: implicated via orthology, IEA based on Rph (Dme)
- rbm-3.1 (RRM domain-containing protein): marker via orthology, IEA based on Nucleolin (Rno)
- rbm-3.2: marker via orthology, IEA based on Nucleolin (Rno)
- rho-1: marker via orthology, IEA based on Rhoa (Rno)
- sca-1: implicated via orthology, IEA based on Atp2a1 (Rno) | marker via orthology, IEA based on Atp2a2 (Rno)
- sco-1 (Thioredoxin domain-containing protein): implicated via orthology, IEA based on SCO2 (Sce)
- sdha-1: implicated via orthology, IEA based on SDH1 (Sce)
- sdha-2: implicated via orthology, IEA based on SDH1 (Sce)
- sek-1: implicated via orthology, IEA based on MAP2K6 (Hsa)
- set-6: implicated via orthology, IEA based on Suv39h1 (Rno)
- sfrp-1: marker via orthology, IEA based on Sfrp2 (Rno)
- sgn-1: implicated via orthology, IEA based on Scgδ (Dme)
- skn-1: marker via orthology, IEA based on Nfe2l1 (Rno), Nfe2l2 (Rno)
- sknr-1: marker via orthology, IEA based on Nfe2l1 (Rno), Nfe2l2 (Rno)
- sma-2: implicated via orthology, IEA based on SMAD1 (Hsa), Smad3 (Rno)
- sma-4: marker via orthology, IEA based on Smad4 (Rno)
- sod-1: implicated via orthology, IEA based on SOD1 (Hsa), Sod1 (Rno)
- sod-2: implicated via orthology, IEA based on SOD2 (Hsa)
- sod-3 (Superoxide dismutase): implicated via orthology, IEA based on SOD2 (Hsa)
- sod-5: implicated via orthology, IEA based on SOD1 (Hsa), Sod1 (Rno)
- sphk-1: implicated via orthology, IEA based on Sk1 (Dme), Sk2 (Dme)
- src-2: marker via orthology, IEA based on Blk (Rno)
- srp-2: implicated via orthology, IEA based on SERPING1 (Hsa), Serpine1 (Rno)
- srp-6: implicated via orthology, IEA based on SERPING1 (Hsa)
- srp-7: implicated via orthology, IEA based on SERPING1 (Hsa)
- srp-8: implicated via orthology, IEA based on SERPINA3 (Hsa), SERPING1 (Hsa)
- sta-1: implicated via orthology, IEA based on Stat1 (Rno), Stat3 (Rno)
- sup-17: marker via orthology, IEA based on Adam10 (Rno)
- T22F7.1: implicated via orthology, IEA based on SLC22A5 (Hsa)
- tax-6: implicated via orthology, IEA based on Pp2B-14D (Dme)
- timp-1: marker via orthology, IEA based on Timp2 (Rno)
- tni-1: implicated via orthology, IEA based on wupA (Dme)
- tni-3: implicated via orthology, IEA based on wupA (Dme)
- tni-4: implicated via orthology, IEA based on wupA (Dme)
- tnt-2: implicated via orthology, IEA based on tnnt2a (Dre), up (Dme)
- tnt-3: implicated via orthology, IEA based on tnnt2a (Dre), up (Dme)
- tnt-4: implicated via orthology, IEA based on tnnt2a (Dre), up (Dme)
- tol-1: implicated via orthology, IEA based on Tlr4 (Rno)
- tpa-1: marker via orthology, IEA based on Prkcd (Rno)
- trt-1: marker via orthology, IEA based on Tert (Rno)
- unc-120: implicated via orthology, IEA based on SRF (Hsa)
- unc-27 (Troponin I 2): implicated via orthology, IEA based on wupA (Dme)
- unc-44: implicated via orthology, IEA based on Ank1 (Rno), Ank2 (Rno)
- unc-54 (Myosin-4): implicated via orthology, IEA based on MYH7 (Hsa), Mhc (Dme)
- vha-16: implicated via orthology, IEA based on Atp6v0d1 (Mmu)
- wah-1: marker via orthology, IEA based on Aifm1 (Rno)
- wrt-4 (Warthog protein 4 N-product): marker via orthology, IEA based on Shh (Rno)
- wrt-7: marker via orthology, IEA based on Shh (Rno)
- xdh-1: implicated via orthology, IEA based on Xdh (Rno)
- Y105C5A.24: marker via orthology, IEA based on Map3k7 (Rno)
- Y37A1A.3: marker via orthology, IEA based on Slc2a1 (Rno)
- Y41D4A.6 (Amidase domain-containing protein;Glutamyl-tRNA(Gln) amidotransferase subunit A, mitochondrial): implicated via orthology, IEA based on HER2 (Sce)
- zmp-5: implicated via orthology, IEA based on MMP1 (Hsa) | marker via orthology, IEA based on MMP2 (Hsa), Mmp1 (Rno), Mmp2 (Rno)
- zmp-6 (Peptidase metallopeptidase domain-containing protein): marker via orthology, IEA based on Mmp1 (Rno)

Further genes annotated to more specific terms (286):
nhr-147, nhr-148, ZK1128.7, cyp-34A5, ogdh-1, pyp-1, trp-2, chd-3, tmd-2, nhr-149, pat-4, col-104, ser-1, dach-1, mrps-12, mbl-1, nmat-2, eef-1A.1, itr-1, unc-78, sel-12, ubc-9, nhr-23, stim-1, cyp-33C3,
rpsa-1, zipt-16, cyp-14A2, lev-11, mbk-1, dot-1.5, exos-1, gsnl-1, nhr-221, nhr-206, cts-1, ppcd-1, scav-3, clp-1, F23F12.13, rsks-1, cyp-34A9, rga-6, mrps-2, cst-1, trf-2, cas-2, mlc-1, orai-1, cox-15,
hsp-12.2, rps-17, sptf-3, aptf-3, gas-1, nhr-168, nep-3, sgca-1, cyp-34A2, pros-1, cyp-33E1, F23F12.3, cct-6, eya-1, cyp-33B1, stn-1, cyp-33C6, cyp-33D1, T15B7.1, sdhd-1, cyp-33C5, R04F11.5, cyp-33C7, dot-1.1, ceh-89,
rpl-3, daf-9, adm-4, mlc-2, cyp-33C8, aptf-1, unc-89, cyp-33D3, unc-68, cyp-33A1, unc-55, cyp-33C9, C53A5.17, apx-1, C47E12.2, cyp-35A2, aipl-1, mtpn-1, unc-103, cyp-36A1, W02D3.12, cyp-35A3, wrn-1, cmd-1, F43E2.11,
mlp-1, unc-94, snai-1, igdb-2, D1053.2, emb-9, cav-1, cas-1, F52C9.3, mef-2, cyp-35B1, cyp-33E2, ymel-1, nhr-36, cyp-35A5, trpa-1, cyp-35D1, rps-15A, W02B3.7, Y38H6C.8, nep-8, sup-12, cct-4, cct-7, clp-4,
hsp-12.3, zipt-15, fli-1, cyp-33C11, ndua-7, nhr-141, cyp-14A4, nhr-208, fat-7, cyp-33C2, nhr-93, clec-86, scav-1, asna-1, cyp-34A8, cyp-35B2, dot-1.4, rpl-5, cyp-33C12, aptf-4, sel-15, algn-10, fox-1, tbx-33, dot-1.2,
lmn-1, pfkb-1.2, spe-15, deb-1, K12C11.1, kqt-1, rol-1, spe-4, mrps-33, mtcu-1, nhr-207, ifc-1, daam-1, pat-3, scav-6, sir-2.1, cdk-8, irk-1, cyp-23A1, ndub-11, nep-13, cox-6B, dys-1, act-4, cpl-1,
egl-30, nhr-60, cyp-35C1, clp-6, nhr-129, W02B3.4, col-99, elt-4, fat-4, rps-13, cyp-34A10, mel-32, trx-1, rtfo-1, hmg-5, nduf-2.2, elt-2, nhr-154, cyp-34A6, cct-3, cyp-35A1, rab-1, sex-1, clp-7, aakg-1,
ketn-1, act-2, hsp-12.6, irk-2, dnj-21, hsp-17, cnb-1, hop-1, cat-4, nmat-1, jac-1, unc-22, rps-5, C54G4.4, fat-3, dgn-2, act-1, trx-4, egl-19, fat-6, nhr-152, cyp-14A5, irx-1, clp-3, atn-1,
unc-43, lmp-1, aptf-2, rpl-27A, fnip-2, stg-1, fat-5, nhr-209, cct-5, hum-8, T07D3.4, rplp-1, let-418, Y71H2AM.6, unc-75, dcr-1, M03D4.4, lim-7, mlc-4, ccb-2, asd-1, lat-1, nhr-173, cyp-35A4, mtch-1,
fln-1, npp-9, nhr-136, shk-1, cyp-33C1, ccb-1, cyp-33C4, ptp-2, scav-5, fhod-1, cyp-35B3, acdh-13, Y22D7AL.11, lmp-2, cyp-14A1, rps-3, dot-1.3, nep-6, rps-6, scav-4, cyp-34A1, lag-1, eef-1A.2, hmp-1, R04A9.7,
pfkb-1.1, coa-5, hsp-12.1, dgn-1, rps-3A, drp-1, F25B4.7, cyp-34A7, T07A5.1, nhr-116, kqt-3
